# IRF2BP1 (interferon regulatory factor 2 binding protein 1)

Organism: Homo sapiens
Source: RegNetwork

Targets (2):
IRF2 TGIF1
